Organism: Homo sapiens
Source: DisGeNET, all sources
Class: Injury or Poisoning

Score 0.3 or more (13):
TP53 RARG BCHE BMP2 HBEGF NRG1 CXCL8 NPPB RAC1 CCL2 TLR2 TNF MIR208A

Disease: Cardiotoxicity
UMLS: C0876994
